mast cell homeostasis
Macaca mulatta, Gene Ontology annotations

The process of regulating the proliferation and elimination of mast cells such that the total number of mast cells within a whole or part of an organism is stable over time in the absence of an outside stimulus.

Identifier: GO:0033023
Parent terms: is a leukocyte homeostasis; is a myeloid cell homeostasis
Aspect: biological process
Evidence codes: IEA electronic annotation

Genes annotated directly (1):
- SLC15A4 (solute carrier family 15 member 4): involved in, IEA
